Relations of Homo sapiens NECAB2 in curated interaction databases, through Pathway Commons

NECAB2 interacts with ACBD5 (IntAct/BioGRID) [PMID 28514442, 33961781]; ADAMTSL2 (IntAct) [PMID 23455924]; ADORA2A (IntAct/BioGRID) [PMID 17689978, 19694902]; AIMP2 (IntAct/BioGRID) [PMID 25416956]; AIRIM (IntAct/BioGRID) [PMID 25416956, 32296183]; BEX2 (IntAct/BioGRID) [PMID 25416956]; BEX3 (IntAct/BioGRID) [PMID 25416956, 32296183]; BYSL (IntAct/BioGRID) [PMID 25416956, 32296183]; C19orf25 (IntAct/BioGRID) [PMID 32296183]; C1orf216 (IntAct/BioGRID) [PMID 32296183]; CAGE1 (IntAct/BioGRID) [PMID 32296183]; CAPN3 (BioGRID/HPRD) [PMID 16189514]; CARD9 (IntAct/BioGRID) [PMID 25416956]; CCDC121 (IntAct/BioGRID) [PMID 21516116]; CCDC146 (IntAct/BioGRID) [PMID 25416956, 32296183]; CCDC33 (BioGRID/HPRD) [PMID 16189514]; CCNK (BioGRID) [PMID 16189514]; CDC37 (IntAct/BioGRID) [PMID 32296183]; CENPO (IntAct/BioGRID/HPRD) [PMID 16189514, 25416956]; CPEB2 (BioGRID) [PMID 22157746]; DAXX (IntAct/BioGRID) [PMID 25416956, 32296183]; DCAF10 (IntAct/BioGRID) [PMID 28514442, 33961781]; DDX39A (BioGRID) [PMID 32393512]; DFFA (BioGRID/HPRD) [PMID 16189514]; DGCR6 (BioGRID) [PMID 24722188].
NECAB2 interacts with DGCR6L (IntAct/BioGRID/HPRD) [PMID 16189514, 32296183]; DRC12 (IntAct/BioGRID) [PMID 25416956]; DTNBP1 (IntAct/BioGRID) [PMID 32296183]; DYNC1I2 (IntAct/BioGRID) [PMID 32296183]; EAF2 (IntAct/BioGRID) [PMID 27107012]; EHHADH (IntAct/BioGRID) [PMID 25416956, 31515488]; EIF4E2 (IntAct/BioGRID) [PMID 25416956]; EMILIN1 (IntAct/BioGRID) [PMID 27107012]; FAM161A (IntAct/BioGRID) [PMID 25416956]; FAM161B (IntAct/BioGRID) [PMID 32296183]; FANCG (IntAct/BioGRID) [PMID 27107012]; FMR1 (IntAct/BioGRID) [PMID 21653829]; FXR1 (IntAct/BioGRID) [PMID 21653829]; FXR2 (IntAct/BioGRID/HPRD) [PMID 16189514, 21653829]; GCC1 (IntAct/BioGRID) [PMID 25416956]; GOLGA2 (IntAct/BioGRID) [PMID 27107012]; GOLGA4 (IntAct/BioGRID) [PMID 28514442]; GRM5 (IntAct) [PMID 19694902]; GTPBP10 (BioGRID/HPRD) [PMID 16189514]; HAUS1 (IntAct/BioGRID) [PMID 25416956]; INPP1 (BioGRID) [PMID 24722188]; INTS10 (IntAct/BioGRID) [PMID 32296183]; ISCU (IntAct/BioGRID) [PMID 21516116, 25416956]; KANK2 (IntAct/BioGRID) [PMID 32296183]; KANSL1 (IntAct/BioGRID) [PMID 16189514, 25416956].
NECAB2 interacts with KDM1A (IntAct/BioGRID) [PMID 23455924, 32296183]; KIFC3 (IntAct/BioGRID) [PMID 25416956, 32296183]; KLC3 (IntAct/BioGRID) [PMID 25416956]; KLC4 (IntAct/BioGRID) [PMID 25416956, 32296183]; KPNA2 (IntAct/BioGRID) [PMID 25416956, 31515488]; LENG1 (IntAct/BioGRID) [PMID 25416956]; LNX1 (IntAct/BioGRID/HPRD) [PMID 16189514, 21516116, 25416956, 29892012, 32296183]; MED14 (BIND/BioGRID) [PMID 15604093]; MRPS27 (IntAct/BioGRID) [PMID 25416956]; MSGN1 (IntAct/BioGRID) [PMID 32296183]; MTCL2 (IntAct/BioGRID) [PMID 32296183]; MTMR9 (IntAct/BioGRID) [PMID 32296183]; MYC (IntAct) [PMID 27107014]; MYO15B (BioGRID) [PMID 32296183]; MYPOP (IntAct/BioGRID) [PMID 32296183]; NECAB1 (IntAct/BioGRID) [PMID 28514442, 32296183, 33961781]; NECAB3 (IntAct/BioGRID) [PMID 28514442, 33961781]; NEK6 (IntAct/BioGRID/HPRD) [PMID 16189514, 25416956, 29892012, 32296183]; NIP7 (IntAct/BioGRID) [PMID 25416956]; NOC4L (BioGRID/HPRD) [PMID 16189514]; NTAQ1 (IntAct/BioGRID/HPRD) [PMID 16189514, 25416956, 27107012, 32296183]; ODAD3 (IntAct/BioGRID) [PMID 25416956]; ODAD4 (IntAct/BioGRID) [PMID 25416956]; OIP5 (IntAct/BioGRID) [PMID 32296183]; PATJ (BioGRID) [PMID 32296183].
NECAB2 interacts with PCM1 (IntAct/BioGRID) [PMID 27107012, 28514442, 32296183, 33961781]; PICK1 (IntAct/BioGRID) [PMID 32296183]; POLR2C (IntAct/BioGRID) [PMID 21516116]; PRKAA2 (IntAct/BioGRID) [PMID 25416956]; PRNP (IntAct/BioGRID) [PMID 29791485]; PRPF18 (IntAct/BioGRID) [PMID 32296183]; PSMA1 (BioGRID/HPRD) [PMID 16189514]; PUS10 (IntAct/BioGRID) [PMID 32296183]; RCOR3 (IntAct/BioGRID/HPRD) [PMID 16189514, 25416956, 32296183]; RET (BioGRID) [PMID 27107012, 28514442, 32296183, 33961781]; RIC8A (IntAct/BioGRID) [PMID 25416956]; RUNX1T1 (IntAct/BioGRID/HPRD) [PMID 16189514, 25416956, 32296183]; SDCBP (IntAct/BioGRID) [PMID 25416956, 27107012]; SH2D4A (IntAct/BioGRID) [PMID 25416956, 31515488, 32296183]; SLC6A14 (HPRD) [PMID 16189514]; SMARCA2 (IntAct/BioGRID) [PMID 21653829]; SMARCD1 (IntAct/BioGRID) [PMID 32296183]; SNAPIN (IntAct/BioGRID) [PMID 32296183]; SSC5D (IntAct/BioGRID) [PMID 25416956, 32296183]; TCEA2 (IntAct/BioGRID) [PMID 32296183]; TEX11 (IntAct/BioGRID/HPRD) [PMID 16189514, 32296183]; TRIM59 (IntAct/BioGRID) [PMID 32296183]; TRIML2 (IntAct/BioGRID) [PMID 32296183]; TSC1 (IntAct/BioGRID) [PMID 21653829]; TTR (IntAct/BioGRID) [PMID 25416956].
NECAB2 interacts with TUBA8 (BioGRID) [PMID 25416956]; USHBP1 (IntAct/BioGRID) [PMID 21516116, 32296183]; USP7 (IntAct/BioGRID/HPRD) [PMID 16713569]; VTA1 (BioGRID/HPRD) [PMID 16189514]; WARS2 (HPRD) [PMID 16189514]; ZNF655 (IntAct/BioGRID) [PMID 32296183]; ZYG11B (IntAct/BioGRID) [PMID 28514442, 33961781].